# urothelium of bladder fundus

Organism: Mus musculus
Source: Alliance of Genome Resources curated wild-type expression
Aspect: anatomical structure

Genes expressed here (169):
- Eea1: (TS23, RNA in situ)
- Ikzf1: (TS23, RNA in situ)
- Mnt: (TS23, RNA in situ)
- Lmo1: (TS23, RNA in situ)
- Hmbox1: (TS23, RNA in situ)
- Fos: (TS23, RNA in situ)
- Kdm1a: (TS22, RNA in situ)
- Hivep2 (human immunodeficiency virus type I enhancer binding protein 2): (TS23, RNA in situ)
- Ndrg2: (TS23, RNA in situ)
- Wdfy2: (TS23, RNA in situ)
- Klf17 (Kruppel-like transcription factor 17): (TS23, RNA in situ)
- Deaf1: (TS23, RNA in situ)
- Rlf: (TS23, RNA in situ)
- Zfp467 (zinc finger protein 467): (TS23, RNA in situ)
- Zbtb1: (TS23, RNA in situ)
- Rtn2: (TS23, RNA in situ)
- Nfkb1: (TS23, RNA in situ)
- Mybl2: (TS23, RNA in situ)
- Pbrm1 (polybromo 1): (TS23, RNA in situ)
- Dpf3: (TS23, RNA in situ)
- Six2 (sine oculis-related homeobox 2): (TS23, RNA in situ)
- Six1 (sine oculis-related homeobox 1): (TS23, RNA in situ)
- Kmt2c: (TS23, RNA in situ)
- Ttr: (TS27, RNA in situ)
- Smad9 (SMAD family member 9): (TS23, RNA in situ)
- Sqstm1: (TS23, RNA in situ)
- Rnf113a1: (TS23, RNA in situ)
- Trim68: (TS23, RNA in situ)
- Kcnk1: (TS23, RNA in situ)
- Zfp276: (TS23, RNA in situ)
- Ring1: (TS23, RNA in situ)
- Nr3c1: (TS23, RNA in situ)
- Anxa8: (TS27, RNA in situ)
- Pou3f1: (TS23, RNA in situ)
- Klhl9: (TS23, RNA in situ)
- Pou2f2: (TS23, RNA in situ)
- Nr1d1: (TS23, RNA in situ)
- Dpf1: (TS23, RNA in situ)
- Cops4: (TS23, RNA in situ)
- Id1: (TS23, RNA in situ)
- Cops3: (TS23, RNA in situ)
- Aip: (TS23, RNA in situ)
- Rnf14: (TS23, RNA in situ)
- Hic2: (TS23, RNA in situ)
- Zmynd19: (TS23, RNA in situ)
- Dpf2: (TS23, RNA in situ)
- Pias1: (TS23, RNA in situ)
- Mpnd: (TS23, RNA in situ)
- Krt14: (TS25, immunohistochemistry) PMID:25968320
- Hoxc9: (TS23, RNA in situ)
- Phox2a: (TS23, RNA in situ)
- Hmgxb3: (TS23, RNA in situ)
- Bach1: (TS23, RNA in situ)
- Zbtb16 (zinc finger and BTB domain containing 16): (TS23, RNA in situ)
- Trim35: (TS23, RNA in situ)
- Cux2: (TS23, RNA in situ)
- Pou6f1 (POU domain, class 6, transcription factor 1): (TS23, RNA in situ)
- 4930555K19Rik: (TS23, RNA in situ)
- Kif1a: (TS23, RNA in situ)
- Tox: (TS23, RNA in situ)
- Zfp612: (TS23, RNA in situ)
- Trim2: (TS23, RNA in situ)
- Esrrg: (TS23, RNA in situ)
- Znrf1: (TS23, RNA in situ)
- Phf1: (TS23, RNA in situ)
- Lims2: (TS23, RNA in situ)
- Zfp426: (TS23, RNA in situ)
- Satb1: (TS23, RNA in situ)
- Elf2: (TS23, RNA in situ)
- Atf2: (TS23, RNA in situ)
- Tomm6: (TS23, RNA in situ)
- Cebpa: (TS23, RNA in situ)
- Trim3: (TS23, RNA in situ)
- Id4: (TS23, RNA in situ)
- Myt1l: (TS23, RNA in situ)
- Tcf7: (TS23, RNA in situ)
- Sox18: (TS23, RNA in situ)
- Baz2a (bromodomain adjacent to zinc finger domain, 2A): (TS23, RNA in situ)
- Bfar: (TS23, RNA in situ)
- Brd2: (TS23, RNA in situ)
- Hoxc8: (TS23, RNA in situ)
- Gtf3a: (TS23, RNA in situ)
- Zfr: (TS23, RNA in situ)
- Trim16: (TS23, RNA in situ)
- Ncoa1 (nuclear receptor coactivator 1): (TS23, RNA in situ)
- Mef2d: (TS23, RNA in situ)
- Ldb3: (TS23, RNA in situ)
- Tjp2: (TS27, RNA in situ)
- Zmynd8: (TS23, RNA in situ)
- Qrich1: (TS23, RNA in situ)
- Chd4: (TS23, RNA in situ)
- Cers5: (TS23, RNA in situ)
- Zfp445: (TS23, RNA in situ)
- Zfp27: (TS23, RNA in situ)
- Phip: (TS23, RNA in situ)
- Zbtb22 (zinc finger and BTB domain containing 22): (TS23, RNA in situ)
- Zscan21: (TS23, RNA in situ)
- Ablim1: (TS23, RNA in situ)
- Gata2: (TS23, RNA in situ)
- Meis1: (TS23, RNA in situ)
- Thbs3: (TS23, RNA in situ)
- Zfp639: (TS23, RNA in situ)
- Naip2: (TS23, RNA in situ)
- Mef2c: (TS23, RNA in situ)
- Slc14a1: (TS23, RNA in situ)
- Zcchc14: (TS23, RNA in situ)
- Thap7: (TS23, RNA in situ)
- Brd3: (TS23, RNA in situ)
- Hand1: (TS23, RNA in situ)
- Trp63: (TS28, immunohistochemistry) PMID:25968320; (TS25, immunohistochemistry) PMID:21905163; 1 more
- Prickle3: (TS23, RNA in situ)
- Cbl: (TS23, RNA in situ)
- Lcor: (TS23, RNA in situ)
- Ahr: (TS23, RNA in situ)
- Tead1: (TS23, RNA in situ)
- Ndrg3: (TS23, RNA in situ)
- Brca1 (breast cancer 1, early onset): (TS23, RNA in situ)
- Rnf111: (TS23, RNA in situ)
- Rnf44: (TS23, RNA in situ)
- Pxn: (TS23, RNA in situ)
- Trim47: (TS23, RNA in situ)
- Nfe2l1: (TS23, RNA in situ)
- Kdm4b: (TS23, RNA in situ)
- Pou2af1 (POU domain, class 2, associating factor 1): (TS23, RNA in situ)
- Tspan12: (TS23, RNA in situ)
- Cdh1: (TS25, immunohistochemistry) PMID:25968320
- Zfp1: (TS23, RNA in situ)
- Gata3 (GATA binding protein 3): (TS23, RNA in situ)
- Onecut1 (one cut domain, family member 1): (TS23, RNA in situ)
- Rnf112: (TS23, RNA in situ)
- Zfp318: (TS23, RNA in situ)
- Sox2: (TS23, RNA in situ)
- Rnf41: (TS23, RNA in situ)
- Pax3: (TS23, RNA in situ)
- Mafg: (TS23, RNA in situ)
- Brd9: (TS23, RNA in situ)
- Tfap2c: (TS23, RNA in situ)
- Hoxd3: (TS23, RNA in situ)
- Otp: (TS23, RNA in situ)
- Bach2: (TS23, RNA in situ)
- Irf5: (TS23, RNA in situ)
- Six6: (TS23, RNA in situ)
- Cops6: (TS23, RNA in situ)
- E2f6: (TS23, RNA in situ)
- Dsg2: (TS23, RNA in situ)
- Kif1b: (TS23, RNA in situ)
- Zfp28: (TS23, RNA in situ)
- Foxk2: (TS23, RNA in situ)
- Elf3: (TS23, RNA in situ)
- Upk3a: (TS25, immunohistochemistry) PMID:25968320; (TS25, RNA in situ) PMID:25968320; 2 more
- Trim9: (TS23, RNA in situ)
- Gtf2a1: (TS23, RNA in situ)
- Dcun1d3: (TS23, RNA in situ)
- Six4: (TS23, RNA in situ)
- Sim2: (TS23, RNA in situ)
- Plekhh1: (TS23, RNA in situ)
- Pcgf3: (TS23, RNA in situ)
- Ankfy1: (TS23, RNA in situ)
- Dnmt1 (DNA methyltransferase 1): (TS23, RNA in situ); (TS22, RNA in situ)
- Plxna2: (TS23, RNA in situ)
- Hivep1: (TS23, RNA in situ)
- Foxl1: (TS23, RNA in situ)
- Cnot7: (TS23, RNA in situ)
- Lztr1: (TS23, RNA in situ)
- Zfp787 (zinc finger protein 787): (TS23, RNA in situ)
- Rnf130: (TS23, RNA in situ)
- Stat3: (TS23, RNA in situ)
- Uhrf2: (TS23, RNA in situ)
- Nr2c1 (nuclear receptor subfamily 2, group C, member 1): (TS23, RNA in situ)

Identifier: EMAPA:28607
Parent terms: part of urothelium of bladder; part of bladder fundus
